Organism: Homo sapiens
Source: Harmonizome dataset HMDB Metabolites of Enzymes
Set type: metabolite
Association: protein-metabolite associations by manual literature curation
Measurement: association by literature curation

Genes (34):
APOA1, APOA4, APOA5, APOB, APOC3, APOE, CD36, CEL, CES1, CETP, CPT1A, CPT1B, CPT2, DGAT1, DGAT2, LIPA, LIPC, LIPE, LIPF, LIPG, LPL, MGLL, MOGAT1, MOGAT2, MOGAT3,
MTTP, P4HB, PLB1, PNLIP, PNLIPRP1, PNLIPRP2, PNPLA3, PNPLA4, SLC27A1

Gene set: TG(15:0/18:0/20:3n6)
Link: http://www.hmdb.ca/metabolites/HMDB43064
